microRNA set: IgE immunoglobulin complex (GO:0071742)
Species: Homo sapiens
Database: miEAA, GO Annotations indirect mature

microRNAs (1):
- hsa-miR-335-5p
